Gene list: pde6b
Organism: Homo sapiens
Source: Harmonizome dataset GeneRIF Biological Term Annotations
Set type: biological term
Association: gene-biological term associations from literature-supported statements describing functions of genes
Measurement: association by literature curation
phosphodiesterase 6B, cGMP-specific, rod, beta. Photon absorption triggers a signaling cascade in rod photoreceptors that activates cGMP phosphodiesterase (PDE), resulting in the rapid hydrolysis of cGMP, closure of cGMP-gated cation channels, and hyperpolarization of the cell. PDE is a peripheral membrane heterotrimeric enzyme made up of alpha, beta, and gamma subunits. This gene encodes the beta subunit. Mutations in this gene result in retinitis pigmentosa and autosomal dominant congenital stationary night blindness. Multiple transcript variants encoding different isoforms have been found for this gene. [provided by RefSeq, Feb 2009] (NCBI Entrez Gene Database, 5158)

Genes (5):
- PDE6B (phosphodiesterase 6B)
- PDE6A (phosphodiesterase 6A)
- FIZ1 (FLT3 interacting zinc finger 1)
- RREB1 (ras responsive element binding protein 1)
- CD209 (CD209 molecule)
